GO term: response to interleukin-6
Species: Homo sapiens
Database: Gene Ontology annotations
Description: Any process that results in a change in state or activity of a cell or an organism (in terms of movement, secretion, enzyme production, gene expression, etc.) as a result of an interleukin-6 stimulus.
Identifier: GO:0070741
Synonyms: response to IL-6
Parent terms: is a response to cytokine
Child terms with annotated genes: cellular response to interleukin-6 (33)
Aspect: biological process
Evidence codes: IEA electronic annotation; IEP expression pattern; IMP mutant phenotype; ISS sequence or structural similarity; TAS traceable author statement

Genes annotated directly (4):
- CHI3L1 (chitinase 3 like 1): involved in, IEP PMID:21478032
- CITED1 (Cbp/p300 interacting transactivator with ED-rich tail 1): involved in, ISS; IEA
- FOXA2 (forkhead box A2): involved in, TAS PMID:15737987
- STAT4 (signal transducer and activator of transcription 4): involved in, IMP PMID:37256972

Further genes annotated to more specific terms (33):
- CAMP (cathelicidin antimicrobial peptide)
- CRIPTO (cripto, EGF-CFC family member)
- CTR9 (CTR9 component of Paf1/RNA polymerase II complex)
- JAK1 (Janus kinase 1)
- FCAR (Fc alpha receptor)
- MIR125B1 (microRNA 125b-1)
- STAT3 (signal transducer and activator of transcription 3)
- YAP1 (Yes1 associated transcriptional regulator)
- PHB1 (prohibitin 1)
- PTPRT (protein tyrosine phosphatase receptor type T)
- SMAD4 (SMAD family member 4)
- SBNO2 (strawberry notch homolog 2)
- IL6R (interleukin 6 receptor)
- IL6ST (interleukin 6 cytokine family signal transducer)
- MIR149 (microRNA 149)
- SOCS3 (suppressor of cytokine signaling 3)
- CEBPA (CCAAT enhancer binding protein alpha)
- RELA (RELA proto-oncogene, NF-kB subunit)
- NFKB1 (nuclear factor kappa B subunit 1)
- CFL1 (cofilin 1)
- ST18 (ST18 C2H2C-type zinc finger transcription factor)
- SRC (SRC proto-oncogene, non-receptor tyrosine kinase)
- ACTG2 (actin gamma 2, smooth muscle)
- ST3GAL6 (ST3 beta-galactoside alpha-2,3-sialyltransferase 6)
- SELPLG (selectin P ligand)
- FGF23 (fibroblast growth factor 23)
- PTGIS (prostaglandin I2 synthase)
- LCN2 (lipocalin 2)
- SPI1 (Spi-1 proto-oncogene)
- JAK2 (Janus kinase 2)
- FER (FER tyrosine kinase)
- IL6 (interleukin 6)
- PID1 (phosphotyrosine interaction domain containing 1)
